Organism: Canis lupus familiaris
Source: Gene Ontology annotations
Aspect: biological process
Evidence codes: IBA biological aspect of ancestor; IEA electronic annotation

Genes annotated directly (1):
- MYBPC3 (myosin binding protein C3): involved in, IBA; IEA

Genes annotated directly: involved in, IEA (11):
BMP10, HAND1, ISL1, MYL2, MYL3, PKP2, PROX1, SMAD7, TGFB1, TNNC1, TNNT2

Further genes annotated to more specific terms (13):
EDNRA, ENG, SMAD4, FOXH1, DSP, NOTCH1, TGFB2, DLL4, ZFPM2, NOG, BMPR1A, MED1, POU4F1

GO term: ventricular cardiac muscle tissue morphogenesis
The process in which the anatomical structures of cardiac ventricle muscle is generated and organized.
Identifier: GO:0055010
Synonyms: cardiac ventricle muscle morphogenesis; ventricular heart muscle morphogenesis
Parent terms: is a cardiac muscle tissue morphogenesis; part of cardiac ventricle morphogenesis; part of ventricular cardiac muscle tissue development
Child terms with annotated genes: left ventricular cardiac muscle tissue morphogenesis (2); right ventricular cardiac muscle tissue morphogenesis (1); ventricular trabecula myocardium morphogenesis (7); ventricular compact myocardium morphogenesis (4)
